Phenotype: Early ossification of capital femoral epiphyses
Species: Homo sapiens
Database: Human Phenotype Ontology gene annotations
Description: Developmental acceleration of ossification of the proximal epiphysis of the femur.
Identifier: HP:0008797
Parent terms: is a Abnormal ossification involving the femoral head and neck; is a Abnormality of the epiphysis of the femoral head; is a Abnormal epiphyseal ossification

Genes with this phenotype in their diseases (2):
- CSPP1 (centrosome and spindle pole associated protein 1): Joubert syndrome with Jeune asphyxiating thoracic dystrophy (ORPHA:397715, occasional)
- KIAA0586 (KIAA0586): Joubert syndrome with Jeune asphyxiating thoracic dystrophy (ORPHA:397715, occasional)
